Organism: Homo sapiens
Source: Probes & Drugs

Targets (27):
- KDM4E (lysine demethylase 4E): biochemical pActivity 5.4
- ALDH1A1 (aldehyde dehydrogenase 1 family member A1): biochemical pActivity 4.9
- DDIT3 (DNA damage inducible transcript 3): biochemical pActivity 5.0
- ALOX12 (arachidonate 12-lipoxygenase, 12S type): biochemical pActivity 4.6
- BLM (BLM RecQ like helicase): biochemical pActivity 4.8
- FBXO3 (F-box protein 3): biochemical pActivity 5.6
- RORC (RAR related orphan receptor C): biochemical pActivity 5.45
- CCR6 (C-C motif chemokine receptor 6): biochemical pActivity 5.51
- KMT2A (lysine methyltransferase 2A): biochemical pActivity 5.05
- PHKA2 (phosphorylase kinase regulatory subunit alpha 2): biochemical pActivity 5.24
- THRB (thyroid hormone receptor beta): biochemical pActivity 4.55
- ATM (ATM serine/threonine kinase): biochemical pActivity 5.5
- NPSR1 (neuropeptide S receptor 1): biochemical pActivity 5.0
- MAPT (microtubule associated protein tau): biochemical pActivity 5.45
- TGR: biochemical pActivity 6.5
- MAPK1 (mitogen-activated protein kinase 1): biochemical pActivity 4.4
- HPGD (15-hydroxyprostaglandin dehydrogenase): biochemical pActivity 6.05
- MEN1 (menin 1): biochemical pActivity 5.05
- PKM (pyruvate kinase M1/2): biochemical pActivity 4.6
- ALDOA (aldolase, fructose-bisphosphate A): biochemical pActivity 5.0
- LMNA (lamin A/C): biochemical pActivity 5.35
- HTT (huntingtin): biochemical pActivity 5.5
- POLB (DNA polymerase beta): biochemical pActivity 4.4
- MCL1 (MCL1 apoptosis regulator, BCL2 family member): biochemical pActivity 6.28
- FFP: biochemical pActivity 5.5
- RECQL (RecQ like helicase): biochemical pActivity 4.4
- HKDC1 (hexokinase domain containing 1): biochemical pActivity 5.62

Compound: PD148113
